Salmonella enterica subsp. enterica serovar Newport: curated Gene Ontology annotations
Source: UniProt-GOA
Evidence codes: EXP inferred from experiment; IMP mutant phenotype

DNA-binding transcription repressor activity (molecular function, GO:0001217)
- parG (Plasmid partition protein ParG): enables, IMP PMID:15951570

core promoter sequence-specific DNA binding (molecular function, GO:0001046)
- parG: enables, IMP PMID:15951570

identical protein binding (molecular function, GO:0042802)
- parG: enables, IMP PMID:15951570

nucleic acid binding (molecular function, GO:0003676)
- parG: enables, EXP PMID:14622405

protein-DNA complex (cellular component, GO:0032993)
- parG: part of, IMP PMID:15951570

transcription repressor complex (cellular component, GO:0017053)
- parG: part of, IMP PMID:15951570

negative regulation of DNA-templated transcription (biological process, GO:0045892)
- parG: involved in, IMP PMID:15951570
